Organism: Homo sapiens
Source: ChEA3 tissue library, lung
Content: genes co-expressed with the factor in samples of this tissue

Co-expressed genes (300):
ZIC5, KIF5C, VWA5B2, DCX, FERD3L, BARHL1, INSM1, IGLVIVOR22-1, SLC17A6, ELAVL2, DLX3, AC092159.1, UNC5A, DDC, GAD2, CPLX1, TRIM9, ADAM22, SRRM3, NGB, KCNA1, NOL4, OR10R3P, MAP1B, TMEM74,
CBLN1, TMEM151B, PKIB, MEP1B, FOXG1, UNC13A, TAGLN3, CAMK2N2, TTBK1, DPF1, NETO1, MAFA, KCNK16, UCN3, GPRIN1, NHLH2, SOWAHA, IGFBPL1, GNG3, CDK5R1, SPANXN2, SCG3, INA, SNAP91, RNF182,
MTCL3, RP11-350E12.5, GK2, POU3F2, CHD5, BRSK2, KCTD16, ELAVL3, OR10R2, PAICS, PPFIA2, RBBP8P1, AC092638.2, EPHA8, NTNG2, DDX11, CARMIL3, DLX1, GRIA2, FOXN4, KLF15, CABP7, QSOX2, RP11-638L3.4, LMOD2,
ERLIN2, STMN4, PAK5, KLHL14, ANKRD34A, COCH, RP11-329N22.2, DAZ1, HEPACAM2, DAZ4, CLVS2, HOXA10, FOXI2, CASKIN1, OR7E148P, SCML2, NMNAT2, ARK2C, AC004019.10, GGACT, ASPNAT, CELSR3, SINHCAF, SYT1, RP5-928E24.4,
TTC9B, AICDA, SCAMP5, KIF1A, C1QL3, XPO5, CCDC188, IFNL3P1, GREB1L, GDF7, ELAVL4, TIMELESS, ONECUT2, STAR, CKB, CRB1, NOVA1, ADPRHL1, KCNQ2, DNAJC6, GAN, RP11-5A19.5, CXXC4, BSN, ALDH1B1,
TRAP1, ADCYAP1R1, ADCY1, MEST, RP3-422G23.4, CCKBR, DLX6, PRIMA1, DAZ2, PROSER3, NPTXR, CNTNAP2, RIPPLY3, FOXD2, TMEM121B, ANKRD13B, XKR7, CRIPT, KCNMB2, ADGRL1, SCGN, STX1A, PPAT, KIF5A, HOXD10,
KRTAP5-1, ATP1A3, ADAMTS18, KCNH3, SCGB1D2, UBE3D, MAST1, RP1-296G17.3, PGBD4P6, NALF2, PM20D2, RIMS3, SYT4, MAPK4, MAGEC1, OR8B5P, QRFPR, POLE, CACNA1B, DUSP26, LIG1, KCNH8, MCM4, TEDC2, KDM3B,
NELL1, TRIM28, BECN2, AKAIN1, CKM, CDCA5, RAB26, SYP, EBF3, ST8SIA5, PAQR4, KLC2, SH3GL2, CSPG5, NXPH1, FAM110D, RGS8, PMEL, FBXO41, HS3ST3B1, ZIC3, VENTXP5, NEUROD4, SP7, NCAPD3,
TBR1, DTNA, SEPTIN3, PRPH, PPM1E, SKIDA1, SLITRK2, TMEM207, RIPPLY2, TYMS, MAPT, AFF2, CHRM4, LINGO2, VN1R11P, NRTN, RP11-51E20.1, KLHL23, MCM3, SLC25A13, PEG10, RMI2, ST8SIA3, AC115115.4, FBXL16,
AQR, CBX1P5, EXO1, SLC25A5P9, CDK5R2, GOLGA2P6, DUTP4, IGKV3OR22-2, AC110754.3, IRGC, DMRTB1, KLF8P1, MEP1AP4, DPY19L2, OR4K5, CST8, SNCB, RP5-964H19.2, SNAP25, PLK1, RPL6P21, RASA4B, SP8, MYC, SMC1A,
IPO8, IBA57, HS3ST4, RP11-558F24.2, FANCD2, PCBD2, CHRNA5, MGAT5B, KYNUP3, RP11-959F10.5, MTA1, STXBP5L, PPP2R2C, RP1-131F15.2, KRTAP4-16, AC006987.6, TPX2, AP1S3, PCNA, DNMT3B, FOXB1, GDAP1, SUPT16H, ZNF48, RFC3,
AC140725.8, LMX1A, TSLIG3B, DHX33, AGAP1, MTND5P28, RP11-527L4.9, MNX1, EPO, ACTG1P16, RPL29P2, GRIP1, TMEM179, DARS2, UNG, RPS2P45, UGT2A2, ZNF705D, SLC29A4P1, PHKA1, NCAPG2, GSTM3P1, DDN, HOXD11, PRODH2

Transcription factor: ZIC2 (Zic family zinc finger 2)
